GO term: pyrimidine nucleotide-sugar transmembrane transporter activity
Species: Schizosaccharomyces pombe
Database: Gene Ontology annotations
Description: Enables the transfer of a pyrimidine nucleotide-sugar from one side of a membrane to the other. Pyrimidine nucleotide-sugars are pyrimidine nucleotides in glycosidic linkage with a monosaccharide or monosaccharide derivative.
Identifier: GO:0015165
Parent terms: is a nucleotide-sugar transmembrane transporter activity
Child terms with annotated genes: UDP-galactose transmembrane transporter activity (3); UDP-glucose transmembrane transporter activity (1); UDP-N-acetylglucosamine transmembrane transporter activity (1); UDP-xylose transmembrane transporter activity (1)
Aspect: molecular function
Evidence codes: IEA electronic annotation

Genes annotated directly (2):
- gms1 (Golgi UDP-galactose transmembrane transporter Gms1): enables, IEA
- gms2 (NST UDP-galactose transporter): enables, IEA

Further genes annotated to more specific terms (2):
hut1, yea4
